Organism: Macaca mulatta
Source: Gene Ontology annotations
Aspect: biological process
Evidence codes: IEA electronic annotation

Genes annotated directly (1):
- KCNMA1 (potassium calcium-activated channel subfamily M alpha 1): involved in, IEA

GO term: response to carbon monoxide
Any process that results in a change in state or activity of a cell or an organism (in terms of movement, secretion, enzyme production, gene expression, etc.) as a result of a carbon monoxide (CO) stimulus.
Identifier: GO:0034465
Parent terms: is a response to oxygen-containing compound
